Organism: Homo sapiens
Source: Harmonizome dataset GO Biological Process Annotations 2023
Set type: biological process
Association: gene-biological process associations from curated gene annotations
Measurement: association by literature curation

Genes (57):
- TRAF6 (TNF receptor associated factor 6)
- IPO5 (importin 5)
- LY96 (lymphocyte antigen 96)
- RPS6KA3 (ribosomal protein S6 kinase A3)
- FCN1 (ficolin 1)
- MBL2 (mannose binding lectin 2)
- FFAR2 (free fatty acid receptor 2)
- MAP3K7 (mitogen-activated protein kinase kinase kinase 7)
- ALPK1 (alpha kinase 1)
- CLEC4E (C-type lectin domain family 4 member E)
- TLR2 (toll like receptor 2)
- FCN3 (ficolin 3)
- TLR3 (toll like receptor 3)
- TLR1 (toll like receptor 1)
- CGAS (cyclic GMP-AMP synthase)
- BCL10 (BCL10 immune signaling adaptor)
- IFIH1 (interferon induced with helicase C domain 1)
- TRIM25 (tripartite motif containing 25)
- RIGI (RNA sensor RIG-I)
- CD14 (CD14 molecule)
- MAVS (mitochondrial antiviral signaling protein)
- NOD2 (nucleotide binding oligomerization domain containing 2)
- IRF3 (interferon regulatory factor 3)
- TLR6 (toll like receptor 6)
- TLR8 (toll like receptor 8)
- INAVA (innate immunity activator)
- NLRC4 (NLR family CARD domain containing 4)
- NOD1 (nucleotide binding oligomerization domain containing 1)
- TBK1 (TANK binding kinase 1)
- NAIP (NLR family apoptosis inhibitory protein)
- TLR4 (toll like receptor 4)
- LACC1 (laccase domain multifunctional purine nucleosidase 1)
- FCN2 (ficolin 2)
- MEFV (MEFV innate immunity regulator, pyrin)
- TLR5 (toll like receptor 5)
- TIFA (TRAF interacting protein with forkhead associated domain)
- STING1 (stimulator of interferon response cGAMP interactor 1)
- TLR10 (toll like receptor 10)
- COLEC11 (collectin subfamily member 11)
- AIM2 (absent in melanoma 2)
- COLEC10 (collectin subfamily member 10)
- TICAM1 (TIR domain containing adaptor molecule 1)
- CTSS (cathepsin S)
- TLR9 (toll like receptor 9)
- EHHADH (enoyl-CoA hydratase and 3-hydroxyacyl CoA dehydrogenase)
- IRAK4 (interleukin 1 receptor associated kinase 4)
- NLRP3 (NLR family pyrin domain containing 3)
- IRAK1 (interleukin 1 receptor associated kinase 1)
- NLRP1 (NLR family pyrin domain containing 1)
- MAPKAPK2 (MAPK activated protein kinase 2)
- PYCARD (PYD and CARD domain containing)
- MAPKAPK3 (MAPK activated protein kinase 3)
- TRAF3 (TNF receptor associated factor 3)
- PLCG2 (phospholipase C gamma 2)
- TLR7 (toll like receptor 7)
- CASP1 (caspase 1)
- DHX58 (DExH-box helicase 58)

Gene list: pattern recognition receptor signaling pathway
Any series of molecular signals generated as a consequence of a pattern recognition receptor (PRR) binding to one of its physiological ligands. PRRs bind pathogen-associated molecular pattern (PAMPs), structures conserved among microbial species, or damage-associated molecular pattern (DAMPs), endogenous molecules released from damaged cells. (Gene Ontology, GO_0002221)
Link: http://amigo.geneontology.org/amigo/term/GO_0002221
